Gene set: TCF4 mouse
Species: Mus musculus
Database: Enrichr library TRRUST Transcription Factors 2019
Set type: curated targets of a transcription factor
Resource: https://www.grnpedia.org/trrust/

Genes (19):
Acta2, Cd44, Cdh1, Cdx2, Cops5, Edn1, Fgf18, Fn1, Hmga1, Hnf1a, Id2, Mitf, Myc, Notum, Id3, Plaur, Ptgs2, Smc3, Sstr2
